# rno05412 Arrhythmogenic right ventricular cardiomyopathy ARVC

Organism: Rattus norvegicus
Source: miEAA, miRWalk Pathways mature

microRNAs (4):
rno-miR-1-3p rno-miR-124-3p rno-miR-29b-3p rno-miR-328a-3p
